Disease: orofacial cleft 15
Species: Mus musculus
Database: Alliance of Genome Resources disease annotations
Description: An orofacial cleft that has material basis in mutation in the DLX4 gene on chromosome 17q21.
Identifier: DOID:0080408
Synonyms: DLX4-RELATED CONDITION; OFC15
Parent terms: is a orofacial cleft
Evidence codes: IEA electronic annotation

Associated genes (1):
- Dlx4 (distal-less homeobox 4): implicated via orthology, IEA based on DLX4 (Hsa)
